GO term: ornithine decarboxylase activity
Species: Homo sapiens
Database: Gene Ontology annotations
Description: Catalysis of the reaction: L-ornithine + H+ = CO2 + putrescine.
Identifier: GO:0004586
Parent terms: is a carboxy-lyase activity
Aspect: molecular function
Evidence codes: EXP inferred from experiment; IBA biological aspect of ancestor; IDA direct assay; IEA electronic annotation; ISS sequence or structural similarity; TAS traceable author statement

Genes annotated directly (2):
- ODC1 (ornithine decarboxylase 1): enables, EXP PMID:17407445; IDA PMID:17900240; TAS PMID:2317811; IEA; 2 more
- AZIN1 (antizyme inhibitor 1): enables, IBA

Shown not to apply (1):
- AZIN2 (antizyme inhibitor 2): enables, IBA
